Organism: Mus musculus
Source: miEAA, GO Annotations indirect mature

microRNAs (11):
- mmu-miR-15a-5p
- mmu-miR-1954
- mmu-miR-24-3p
- mmu-miR-26a-5p
- mmu-miR-323-3p
- mmu-miR-33-5p
- mmu-miR-340-5p
- mmu-miR-488-3p
- mmu-miR-669b-5p
- mmu-miR-669g
- mmu-miR-741-3p

microRNA set: voltage-gated potassium channel activity involved in cardiac muscle cell action potential repolarization (GO:0086008)
